microRNA set: NONHSAG019789
Species: Homo sapiens
Database: miEAA, NPInter precursor

microRNAs (5):
- hsa-mir-137
- hsa-mir-150
- hsa-mir-29c
- hsa-mir-32
- hsa-mir-6838
